cytoplasm organization (GO:0007028)
Mus musculus, miEAA, GO Annotations indirect mature

microRNAs (54):
mmu-miR-466m-3p, mmu-miR-5119, mmu-miR-1949, mmu-miR-686, mmu-miR-1903, mmu-miR-875-5p, mmu-miR-1960, mmu-miR-466e-3p, mmu-miR-466d-5p, mmu-miR-1981-5p, mmu-miR-5125, mmu-miR-466i-5p, mmu-miR-105, mmu-miR-302b-3p, mmu-miR-3102-3p, mmu-miR-3063-3p, mmu-miR-302a-3p, mmu-miR-294-3p, mmu-miR-302d-3p, mmu-miR-467g, mmu-miR-295-3p, mmu-miR-466k, mmu-miR-150-5p, mmu-miR-466q, mmu-miR-3102-5p,
mmu-miR-297b-3p, mmu-miR-466i-3p, mmu-miR-466l-5p, mmu-miR-30e-5p, mmu-miR-3110-5p, mmu-miR-1247-5p, mmu-miR-1971, mmu-miR-669f-3p, mmu-miR-342-3p, mmu-miR-466d-3p, mmu-miR-329-3p, mmu-miR-1b-5p, mmu-miR-5127, mmu-miR-3082-3p, mmu-miR-291a-3p, mmu-miR-5113, mmu-miR-335-3p, mmu-miR-129-2-3p, mmu-miR-425-5p, mmu-miR-3059-5p, mmu-miR-881-3p, mmu-miR-362-3p, mmu-miR-466o-3p, mmu-miR-466n-3p, mmu-miR-129-1-3p,
mmu-miR-467f, mmu-miR-466f-3p, mmu-miR-466a-3p, mmu-miR-669m-3p
